protein-transporting ATPase activity
Arabidopsis thaliana, Gene Ontology annotations

Primary active carrier-mediated transport of a protein across a membrane, driven by the hydrolysis of the diphosphate bond of inorganic pyrophosphate, ATP, or another nucleoside triphosphate. The transport protein may or may not be transiently phosphorylated, but the substrate is not phosphorylated.

Identifier: GO:0015450
Synonyms: protein translocase activity
Parent terms: is a transmembrane protein transporter activity; is a ATPase-coupled transmembrane transporter activity
Child terms with annotated genes: ABC-type protein transporter activity (2); chloroplast protein-transporting ATPase activity (9)
Aspect: molecular function
Evidence codes: IBA biological aspect of ancestor; IDA direct assay; IEA electronic annotation; ISS sequence or structural similarity; TAS traceable author statement

Genes annotated directly (13):
- ALB3 (63 kDa inner membrane family protein): enables, IDA PMID:10636840
- AT1G26090 (P-loop containing nucleoside triphosphate hydrolases superfamily protein): enables, IDA PMID:37100288; IBA
- TIM23-1 (translocase of inner mitochondrial membrane 23): enables, TAS PMID:12692332
- TOC33 (translocon at the outer envelope membrane of chloroplasts 33): enables, IEA
- TOC34 (translocon at the outer envelope membrane of chloroplasts 34): enables, IEA
- TOC75-III (translocon at the outer envelope membrane of chloroplasts 75-III): enables, IEA
- TOM20-1 (translocase outer membrane 20-1): enables, TAS PMID:11161051
- TOM20-2 (translocase outer membrane 20-2): enables, TAS PMID:11161051; IEA
- TOM20-3 (translocase of outer membrane 20 kDa subunit 3): enables, TAS PMID:11161051; IDA PMID:16461275; IEA
- TOM20-4 (translocase of outer membrane 20-4): enables, TAS PMID:11161051
- TOM22-I (translocase of outer membrane 22-I): enables, ISS PMID:10889230
- TOM22-V (translocase of outer membrane 22-V): enables, ISS PMID:10889230
- TOM40 (translocase of the outer mitochondrial membrane 40): enables, ISS PMID:11161051

Further genes annotated to more specific terms (11):
- AGY1 (Albino or Glassy Yellow 1)
- EMB2083 (AAA-type ATPase family protein)
- emb2458 (FtsH extracellular protease family)
- EMB3144 (AAA-type ATPase family protein)
- FTSH12 (FTSH protease 12)
- FtsHi1 (FtsH extracellular protease family)
- MDH (malate dehydrogenase)
- SECA2 (Preprotein translocase SecA family protein)
- TIM44-1 (translocase inner membrane subunit 44-1)
- TIM44-2 (translocase inner membrane subunit 44-2)
- ycf2 (Ycf2)
